calcium-independent cell-cell adhesion
Gallus gallus, Gene Ontology annotations

The attachment of one cell to another cell via adhesion molecules that do not require the presence of calcium for the interaction.

Identifier: GO:0016338
Parent terms: is a cell-cell adhesion
Aspect: biological process
Evidence codes: IBA biological aspect of ancestor; IDA direct assay

Genes annotated directly (2):
- NRCAM (neuronal cell adhesion molecule): involved in, IDA PMID:1527169
- CLDN2 (claudin 2): involved in, IBA
